Set: Stridor
Species: Homo sapiens
Database: Harmonizome dataset DisGeNET Gene-Phenotype Associations
Description: Stridor is a high pitched sound resulting from turbulent air flow in the upper airway. (Human Phenotype Ontology, HP_0010307)
Link: https://www.disgenet.org/browser/0/1/0/C0858233
Set type: phenotype
Association: gene-phenotype associations curated from genetic association studies
Measurement: genetic association by data aggregation from genome-wide association and other genetic association studies

Genes (32):
AGRN CHAT COL13A1 COQ2 CSF2 DOK7 FLNA GSTP1 IL4 LAMC2 MAP3K7 MECP2 MUSK MYO9A PAX8 PLEC SCARF2 SCN4A SCO2 SEPSECS SLC18A2 SLC18A3 SLC25A1 SLC52A3 SLC5A7
SNAP25 SYT2 TBCK TPO TRPV4 TSPYL1 VAMP1
